hypochondrogenesis
Rattus norvegicus, Rat Genome Database disease ontology annotations

An osteochondrodysplasia that has material basis in a mutation in the COL2A1 gene which affects bone growth and results in a small body, hydrops fetalis, and abnormal ossification located in vertebral column or located in pelvis. The disease has symptom enlarged abdomen.

Identifier: DOID:0080044
Parent terms: is a monogenic disease; is a osteochondrodysplasia
Evidence codes: ISO sequence orthology; ISS sequence or structural similarity

Genes annotated directly (1):
- Col2a1 (collagen type II alpha 1 chain): ISO from ClinVar PMID:17078022; ISS from MouseDO
